Disease: hypertrophic cardiomyopathy 1
Species: Rattus norvegicus
Database: Alliance of Genome Resources disease annotations
Description: A familial hypertrophic cardiomyopathy that has material basis in heterozygous mutation in the MYH7 gene on chromosome 14q12.
Identifier: DOID:0110307
Synonyms: ASH; asymmetric septal hypertrophy; cardiomyopathy, familial hypertrophic 1; CARDIOMYOPATHY, HYPERTROPHIC, MIDVENTRICULAR, DIGENIC; CMH; CMH1
Parent terms: is a familial hypertrophic cardiomyopathy
Evidence codes: IEA electronic annotation

Associated genes (3):
- Cav3 (caveolin 3): implicated via orthology, IEA based on CAV3 (Hsa)
- Myh7 (myosin heavy chain 7): implicated via orthology, IEA based on MYH7 (Hsa)
- Myh6 (myosin heavy chain 6): implicated via orthology, IEA based on Myh6 (Mmu)
